Disease: Intralobar nephroblastomatosis
Species: Homo sapiens
Database: DisGeNET, all sources
UMLS: C4551835
Class: Neoplastic Process

Score below 0.1, mostly text-mined (7):
CTNNB1 WT1 IGF2 MLLT1 MMP2 SFRP4 DLK1
